oxidoreductase activity, acting on single donors with incorporation of molecular oxygen, incorporation of two atoms of oxygen
Dictyostelium discoideum, Gene Ontology annotations

Catalysis of an oxidation-reduction (redox) reaction in which hydrogen or electrons are transferred from one donor, and two oxygen atoms is incorporated into a donor.

Identifier: GO:0016702
Parent terms: is a oxidoreductase activity, acting on single donors with incorporation of molecular oxygen; is a dioxygenase activity
Child terms with annotated genes: 3-hydroxyanthranilate 3,4-dioxygenase activity (1); 4-hydroxyphenylpyruvate dioxygenase activity (3); homogentisate 1,2-dioxygenase activity (1); L-tryptophan 2,3-dioxygenase activity (1); acireductone dioxygenase (Ni2+-requiring) activity (1); acireductone dioxygenase [iron(II)-requiring] activity (1); cysteine dioxygenase activity (1); cysteamine dioxygenase activity (2); sulfur dioxygenase activity (1)
Aspect: molecular function
Evidence codes: IBA biological aspect of ancestor; IEA electronic annotation

Genes annotated directly (2):
- lipA (hypothetical protein): enables, IEA; IBA
- DDB_G0275577 (hypothetical protein): enables, IBA

Genes annotated directly: enables, IEA (4):
- DDB_G0273031 (hypothetical protein)
- DDB_G0274043 (hypothetical protein)
- DDB_G0279843 (hypothetical protein)
- DDB_G0287555 (cysteine dioxygenase)

Further genes annotated to more specific terms (8):
hpdl-2, gloB2, hpdl-1, adi1, hpd, hgd, tdo, haao
